Curated Gene Ontology annotations of one organism
Evidence codes: ISS sequence or structural similarity

nitrite reductase activity (molecular function, GO:0098809)
- MB (Myoglobin): enables, ISS

oxygen carrier activity (molecular function, GO:0005344)
- MB: enables, ISS

peroxidase activity (molecular function, GO:0004601)
- MB: enables, ISS

sarcoplasm (cellular component, GO:0016528)
- MB: located in, ISS

removal of superoxide radicals (biological process, GO:0019430)
- MB: involved in, ISS

Organism: Graptemys geographica
